HOXA11 (homeobox A11)
Homo sapiens, TFLink, small-scale evidence

Targets (1):
- HOXA10 (homeobox A10): chromatin immunoprecipitation assay, inferred by curator [HTRI, TRRUST]; PMID 22900683, 29087512, 17688409
